# Supt6h (SPT6, histone chaperone and transcription elongation factor)

Organism: Mus musculus
Source: TFLink, small- and large-scale evidence

Targets (1900):
Sypl1, Ogfod1, Phf1, Ltbp2, Nsd3, Resf1, Rnf167, H2ac8, Srsf7, Klf13, Klhdc10, Arl6ip6, Ube2c, Rps15a, Glb1l, Psmg1, Ibtk, Bag4, 2010109A12Rik, Actb, Tubb5, Cox6c, Cad, Taok1, Luc7l,
Socs4, Eif2ak3, Faap20, Lias, Wnk4, Sdha, Sf3a1, Gpn2, Btbd2, Ddx39b, Cflar, Gm10203, Hspd1, Ino80b, Ppp4r3b, Ubald1, Vps35, Fmc1, Fosl2, Ercc1, Mymx, H2ac6, Mrpl28, Trib1, Ap4m1,
Rreb1, Mmadhc, Acyp1, Gfpt1, Brox, Plcb4, Stard7, Zfp143, Ezr, Eif3a, Limd2, H2ac12, F3, Btaf1, Nkiras1, Tfe3, Fis1, H2ac11, Srsf3, Map1lc3a, Hypk, Mcm7, Rbbp4, Fgfr1, Lamb3,
Rogdi, Drosha, Stt3a, Srsf5, Dcaf8, Zkscan1, Rps6, Rbpms2, Mrps18b, Tmsb10, Cops3, Isy1, Tomm6, Fxr1, Entrep3, Poldip2, Nup50, Anapc15, Ccdc106, Gmeb2, Junb, Hnrnpdl, Wipf2, Gatd3a, Eif1,
Pbld2, Rplp2, Stk35, Sbds, Purb, Spout1, Galr3, Zfp568, Synj1, Galnt1, Chd8, Arhgap21, Cdc42se1, Ttc39b, Zfp119b, Wsb1, Diaph1, Maoa, Dux, Hnrnph3, Mettl25, Yme1l1, Ldhal6b, Rab13, Naa12,
Hspa5, Sdhd, Katnb1, Mdh2, Tmem214, Naa20, Ctdspl2, Pgd, Urm1, H2ac20, Hgs, Rbm5, Bacc1, Uggt1, Hax1, Mtdh, Slc7a1, Prdx5, Rps13, Kif20a, Nrbf2, Fam193a, Cenpm, Itgb1bp2, Adgrl1,
Atpsckmt, Ywhaz, Tigd3, Fam13b, Gcn1, Gm10722, Dcaf13, Zswim4, Prdx1, Rnf181, Gne, Gpbp1l1, Gapdh, Tmbim1, Fnbp4, Ash2l, Tdg, Dusp12, Slc71a2, Oga, Cd68, Poln, Cic, Hipk1, Zfp384,
Eif6, Ccnb1ip1, Drc8, Ccndbp1, Parva, Arhgef1, Chek1, Asic3, Sp3, Cct8, Mims1, Atg13, 4930524J08Rik, Slc35a5, Lrsam1, Nop56, Stx5a, Cetn4, Dalrd3, H2ac4, Actg1, Hspe1, Cdca7, Dele1, Mapk8ip3,
Dhrs11, Ip6k2, Mad2l2, Tmem230, Hmox1, Srsf11, Trappc2, Slc4a8, Thrap3, Ttf2, Ippk, H2bc18, Mtnd1, Exoc3, Dbil5, H2bc12, Leng8, Gnb1l, Tnni2, H13, C2, Glod4, Mrpl41, Ppp2r5e, Npat,
Creb1, Hdac10, Oxa1l, Sacs, Gas1, Hjurp, Gale, Selenoh, Capns1, Cc2d1a, Prpf4b, Zfp13, Heatr3, Cdk7, Gps1, Jmjd8, Nadk, Stmn1, Rps8, Ermardl1, Irf9, Csnk2a1, Nudt21, Sun2, Cst3,
Kpna2, Mcoln1, Ugdh, Hif3a, H1f4, Shoc2, Ybx1, Mbd6, Stk11, Psph, Ercc5, Wdr37, Slx4, Ttc3, Slc9a9, Tubgcp2, Aasdh, Mis12, Ppp1cc, Eprs1, Ctdnep1, Rpl22l1, Hdgf, Mycbp, P2rx4,
Atm, Gm28539, Zdhhc5, Gm11175, Pfkfb2, Supt6, Tmco1, Slc35h1, Ogdh, Bud13, Pomt1, Fscn1, Trnau1ap, Usp19, Tent4a, Mrc2, Usb1, S100pbp, Pigo, Stam, Txnl1, Asphd2, Nat10, Rps6kc1, Fem1a,
Azin1, Dph5, Rbm34, Luc7l2, Rbm39, St6galnac6, Gm10382, Srsf10, Abcb10, Taf11, Mettl21a, Papolb, Cenpw, Arhgef2, Uqcrq, Synrg, Dph7, Bltp3a, Arf4, Mtx1, Zfp65, Avl9, Slc25a22, Top2b, Gm10715,
Ice2, Nup214, Sem1, Mob1a, Uckl1, Acp6, Rhbdd3, Ppp1r37, Eif5, Phpt1, Klf7, Mettl4, Nfyc, Scai, Zmynd8, Dtl, Prdm10, Dcaf12, Fubp1, Lsmem1, Zbtb37, Arhgap4, Ccng2, Pip4k2b, Rnf44,
Snrnp35, Hps5, Gm43738, Tardbp, Mtch2, Rcor2, Per1, Ipo9, Gdi1, Timm29, Rpl12, Gm21738, Ppm1g, Zfp41, Serpinh1, Sack1e, Ankrd12, Stub1, Hexim1, Birc6, Kiz, Psmd2, Pcif1, Rbm22, Wbp4,
Mef2a, Gm10720, Atf7, Cdk5rap1, Cox17, Usp48, Golga2, Morf4l1, Tigar, Lyrm2, Septin2, Washc4, Hnrnpu, P4hb, Bop1, Rpl30, Ints3, Iffo1, Rhobtb1, Btf3l4, Trmt2a, Trim7, Lmnb2, Nudcd2, Eef1a1,
Rap2a, Cycs, Trim65, Gm21985, Ndufb2, Manf, Rrm2, Ddx39a, Myh9, Chuk, Cdc25a, Mia3, Sh3bgrl3, Rpl36a, Katnal2, Fam131a, Ing4, Noxo1, Bbs10, Ube2f, Fbxo48, Srsf1, Triobp, Msi2, Daxx,
Nfil3, Vdac1, Gm10801, Tatdn2, Cd2bp2, Arrdc3, Pcbp4, Slc35e2, Iqcc, Tbc1d7, Nup155, Selenof, Amdhd2, Hsd17b8, Scaf11, Rskr, Armc9, Mnmip1, Atf5, Safb, Ubxn8, Ppp2r5a, Ldha, Sugp2, Xpo7,
Paf1, Actn1, Rpl10a, Ttll3, Pbrm1, Hnrnpll, Rab5a, Zfp619, Zc3h18, Wfdc3, Pcbp1, Wdr4, Lhb, Zfp706, Trav12-2, Usp32, Nuak1, Vps11, Bad, Anapc10, Slc25a17, Crtc2, Cdkn2c, Synpo, Ddit3,
Rbx1, Inip, Rps27a, Lmf2, Uqcc2, Hspa8, Msh3, Ulk4, Ino80c, Ccdc117, Qtman, Epha2, Ubxn6, Pomt2, Mterf3, Add1, Psmb7, Mtco2, Krcc1, Pygo2, Invs, Zfp975, H2ac22, Mtnd5, Hk2,
Orai3, Hspb6, Ttyh2, Septin9, Man2c1, Cdh24, Dbnl, Gcat, Pigl, Pbxip1, Zzz3, Shf, Alyref, Snrpg, Arl8a, Myl1, Khdrbs1, Rfx7, Capza2, Gpaa1, Tef, Fbf1, Foxp1, Abcf3, Ap2m1,
Atp6v0e, Spag1, Kdm5a, Hmga2, Catsper2, Vma12, Ywhae, Timm21, Ropn1l, Pnpla6, Rpp21, H2bc4, Lasp1, Ndufs4, Brd10, Stip1, Ccni, Nol10, Nf2, Secisbp2, Brd2, Pik3c2a, Rbbp6, Lyset, Wasf2,
Bloc1s6, Zbtb25, Ewsr1, Timm13, Dido1, Zfp169, Hoxa7, Cep89, Nktr, Gnb3, Slc27a3, Plscr3, Ahsa1, Jun, Nap1l4, Tada3, Pcyox1l, Snhg16, Rbm4, Senp3, Chid1, C1qbp, Cpsf6, Pabpc1, Slc38a6,
Prkag1, Hspa9, Lman1, Get4, Ddx3x, Rbbp7, Lrch4, Sumf2, Gtf2f1, Rpl15, Myo19, Zbed6, Frs3, Stk40, Iqcg, Atp5f1b, Mmp11, Nudt1, Mlx, Cfap53, Ampd2, Samd1, Tax1bp1, Dynll1, Rpl35a,
Fuom, Rpl24, Nfic, E2f8, Ep400, Zfp407, Ticrr, Ranbp1, Arl16, Vezf1, Psat1, Rpl37a, Trir, Tab1, Eif3l, Aebp2, Zfand2a, Mkks, Czib, Nabp1, Prpf3, Rpl18, Trappc1, Scamp4, Ddx54,
Phrf1, Bhlhe41, Ppox, Pafah1b2, Pgam2, Cipc, Entr1, Prdm15, Ccdc97, Pnpla7, Rsrp1, Zfp410, Supt16, Snx14, Knstrn, Prr14l, Tssc4, Taf1, Eif3d, Myo10, Mettl25b, Cog5, Chrac1, Terb1, Btf3,
Creb3, Trmt112, Kat2b, C8g, Ogg1, Bmpr1a, Bcl2, Sec61g, Nfs1, Hmmr, Zfp617, Lcmt2, H3c2, Slc3a2, Fkbp3, Gatb, Atat1, Tmpo, Tbpl1, Ascc1, Rgs3, Zfp93, Anp32e, Cfap20, Msl1,
Tsc22d2, Rpl23, Dek, Supv3l1, Scfd1, Ptpn2, Cstf3, Vasp, Cdca3, Helq, Slc29a2, Zfp668, Ywhah, Zfp426, Rnmt, Ptbp1, Ndufs1, Rabggtb, Spns1, Tbcd, Tsr1, Znfx1, Zfp82, Hspg2, Pwp2,
Dot1l, Mgat4b, Cldn15, Ilrun, Otud4, Xpnpep3, Vmp1, Wdr55, Naa35, Atxn2l, Maf1, Faap100, Tarbp2, Mcm6, Lsm1, Uqcc4, Fam162a, Orc6, Map1a, Camk2n2, Fastk, Kpnb1, Rpl13, Plxnb1, Chrnb1,
Anapc5, Wdr43, Rc3h2, Bag6, Anapc4, Zfp219, Trim17, Mfsd11, Slc25a29, Abca7, Cct4, Zc3h4, Srrt, Rsl1d1, Ddah2, Zfp513, Rab5b, Raver1, Recql, Chmp3, Morf4l2, Fbxo46, Lypla2, Vps28, Tle3,
Tsacc, Gm29427, Ganc, Lmln, Odad3, Taf6, Capn10, Rpl11, Pigp, Tepsin, Tmem179b, Pld3, Sin3a, Slirp, Mid1, Lrif1, Plxnb2, Bmi1, Hnrnph1, Dhrs13, Kif1c, Rfc4, Atp7a, Huwe1, Hnrnpa3,
Rbm42, Naprt, Id3, Pigq, Sirt1, Adat1, Kif13a, Tprg1l, Ankrd39, Cdk9, Tmem19, Abcc5, Ccna2, Hspa1b, Mknk2, Hsf1, Slc33a1, Tm7sf2, Lancl2, Ttc39d, Cnppd1, Rccd1, Unk, Nfkbil1, Cep95,
Dyrk1b, Klf4, Mrpl53, Elac2, Racgap1, Ap2a1, Pgrmc2, Rps25, Magoh, Mrps18c, Ppp2r3d, Pank4, Nxf1, Setd6, Il3ra, Serinc1, Tpt1, Brme1, Styxl1, Psmc3ip, Nudt16l1, Brpf3, Rfx3, Gm9958, Slc43a2,
Gm28047, Cpap, Lrrc8d, Caml, Kat7, Vim, Slc12a6, Cbx5, Hnrnpk, Csnk1e, Apbb3, Ndufb10, Hsp90ab1, Rcbtb2, Acadm, Map2k7, Alkbh1, Farsa, Cox16, Hes1, Eif2b1, Golga1, Nfx1, Gabpb2, Rmnd5a,
Ctsa, Dbp, Fkbp11, Nit1, Ddrgk1, Zbtb6, Setd5, Tbc1d8, Elk1, Slc25a39, Tzmp1, Yod1, Slc29a1, Impdh2, Med28, Spaca6, Cnot8, Eci1, Edem1, Mcts2, Cop1, Dcph1, Nup58, Aff1, Fancc,
Tapbp, Tax1bp3, Actr1b, Tomm22, Ctdsp1, Inca1, Gabarap, Map3k12, Lsm8, Eif4e2, Trim41, Ssbp3, Isca1, Capza1, Polr2a, Zfp827, Anapc2, Prpf40b, Mpz, Lix1, Ciapin1, Trmo, Ptma, Rilp, Srebf2,
Tbc1d2, St3gal4, Wbp11, Ctnnb1, Syf2, Ing2, Aldh1a2, Birc5, Tyw1, Anp32a, Ipp, Set, Spg11, Gtf2a1, Stk24, Agrp, Fam161a, Atxn7l3b, Arpc1b, Yju2b, Clasp1, Tars2, Nt5m, Fbxl5, Wdr77,
Slc39a13, Ccdc59, Actr3, Rpl27a, Wsb2, Ppp1r15a, Coq9, Sec62, Sdhaf2, Pacs2, Mrps26, Azi2, Jpt2, Qrsl1, Nudt17, Appl2, Serinc4, Napepld, Ccne1, Grpel2, Glt8d1, Coq7, Slc39a6, Tgfb2, Vars2,
Ptrh2, Paip2, Preb, Sqstm1, Ap1m1, Fasn, Fbxo22, Tmem70, Rps10, Top1, Ube2d3, Iws1, Pprc1, Hirip3, Aspm, Zfand4, Chd2, Lhfpl6, Marchf6, Rfx1, Atn1, Alox5, Flcn, Gtf3c6, Tpm3,
Tnfrsf25, Creld2, Gm5113, Arhgdia, Edc4, Rpl14, Arhgap27, Cks1b, Mrpl24, H2ac23, Dph6, Rrm2b, Sarnp, Oard1, Chkb, Dnai4, Elmo3, Pkn3, Mageb3, Pik3r1, Cox7c, Atp6ap1, Impact, Kmt2e, Fbxo24,
Fignl1, Ifrd1, Ermardl2, Abhd4, Slc17a9, Polh, Zkscan3, Slc31a1, Srp19, Dhx30, Nfatc3, Prr7, Cip2a, Arhgef12, Rita1, Ptprcap, Dbi, Dusp5, Sgsm2, Arhgap35, Hyal3, Wdr83os, Srsf4, Txn2, Tpp2,
Hmga1, Ube3b, Naa50, Gins4, Rps19, Nfe2l1, Mapk1ip1l, Afg3l1, Pias4, Fgd1, Pabpc4, Nkrf, Trim6, Rnaseh2c, Slbp, Sf3b1, Fkbp15, Rarg, Gpi1, Swi5, Hmces, Cstf2, Pradc1, Pdia3, Hist1h2ap,
Rps4x, Rpl5, Ufsp1, Dennd4b, Ubc, Pitpnm1, Hdlbp, Trmt5, Rragc, Birc2, Per2, Zfp146, Otud5, Efemp2, Atp5po, Adamtsl5, Chtop, Rgl2, Sugct, Hmgn2, Nradd, Smc4, Atraid, Nucleolin, Gsto1,
Mbtps2, Bmp4, Bcat2, Alg14, Zfas1, Xrcc4, Bbc3, Bcl9l, Cap1, Gnpat, Hdac7, Lyl1, Ankrd17, Emc6, Zc3h6, Fn1, Alkbh5, Bhlhe40, Ptges3, Zfp236, Kat8, Rab33b, Ctxn1, C730034F03Rik, Gdf9,
Unc13d, Fam20a, Zfp511, Eif2s3x, Hexim2, Smim10l1, Wnk1, Ergic2, Rbm38, Midn, Pan2, Clic1, Rps9, Aldh2, Nfxl1, Zbtb20, Arpc5l, Thap2, Ddx19a, Vps4b, Pex12, Tnpo2, Vps16, Spry2, Cdk12,
Pcna, Adprh, Smarcb1, Phip, Ints5, Ube2m, Cep170, Pced1a, Spag7, Zwilch, St3gal3, Dck, Atp5f1e, Poglut2, Sart1, Nphp1, Coasy, Pofut4, Rabgap1, Pdap1, Zfp697, Lsm14a, Tln1, Noc4l, 9430015G10Rik,
Rab1b, Atrx, Apc2, Xkr8, Dusp11, Man2b1, Ggnbp2, Rpl23a, Mapda, Nacc1, Dcakd, Antkmt, Akap8, Nr2f6, Acin1, Epn1, Cct3, Rasa1, Tusc2, Ccne2, Fbxo5, Arfgap3, Afmid, Atg3, Slc44a1,
Eif4a2, Son, Cimip2a, Bmp2k, Gtf2h1, Pabpn1, Rnf166, Cnot4, Cwc22, Psmb6, Mrpl44, Tex10, Retreg2, Retsat, Cep57, Ulk2, Gm10719, Haus3, Asf1b, Tor1aip2, Senp1, Smim19, Pgk1, Sox15, Rps15,
Nek9, Stk16, Caprin1, Gamt, Gosr2, Ccnl1, Rcc1, Nipsnap3b, Dhx33, Pate2, Gng14, Rnf225, Rtn4, Igf2, Cebpg, Ppp1r10, Hs2st1, Zfp661, Cul7, Rusc1, Smarcd3, Lonp2, Anapc13, H2bc9, Zbtb11,
Cct5, Fam50a, Ddx55, Usf2, Ints11, Gm8108, Pisd, Cmpk1, H2ac18, Slc25a10, Zfp646, St13, Slc25a4, Rnf151, Itgav, H2bc22, Hagh, Asxl1, Ccdc62, Hes6, Dapk3, Slc9d1, Mier1, Usp5, Gps2,
Sdccag8, Rac3, Rnpc3, Rmi1, Mpdu1, Phf8, Apex1, Rpl7, Dpm2, Cast, Asb15, Il4i1, Usp21, Mtco1, Afg2a, Thoc6, Drc10, Nfu1, Plekha4, Eny2, Atp5mc1, Eif4a1, Ccdc91, Lmtk2, Dnajb1,
Lrch3, Plod2, Ccnl2, Actn4, Scly, Trim47, S1pr4, Scrib, Hnrnpr, Dgat1, Zfp62, Slc5a6, A830005F24Rik, Naa10, Kmt2b, Rprd2, Bbs2, Septin1, Araf, Rbm15b, Dguok, Atosb, Tlr4, Loxl3, Taok2,
Six1, Tnrc18, Ddx51, Aldoc, Hsph1, Ect2, Pkmyt1, Sirt7, Mapk14, Arl6ip1, Slc9a8, Ccdc127, Gtf2b, Crem, Sfpq, Gm26620, Yy2, Nubp1, D030025P21Rik, Zfp825, Spmip11, Adgra3, Brd7, Atp6v0c, Uqcrc1,
Cand1, Pou2f1, Fam209, Ccdc186, Syncrip, Kctd5, Rgs19, Mttp, Slc25a5, Phkg2, Kansl1, Cyb5d1, Prpf6, Etv6, E2f3, Ubl7, Ap5z1, Txn1, Zfp948, Atxn2, Dyrk2, Dnase2a, Klf3, Tmem223, Ube2g2,
Rassf1, Trip4, Map3k7, Cox18, Taf5l, Rex1bd, Alg12, Kti12, Urb2, Sema4b, Tor1a, Atp5me, Ubqln4, Pde7a, Gm11168, Neurl4, Slc72a1, Tdrd3, Wtap, Sp4, Pym1, Eno1, Wdr90, Rpl28, Pccb,
Csnk1g1, Taf10, Tmem39a, H3c1, Gadd45a, Mdm4, Fip1l1, Ddhd2, Npm3, Mapk6, Ddx41, Map2k2, Camk2d, Vdac2, Bricd5, Ints12, Gar1, Tex14, Gm10644, Pyroxd1, Arnt, Gm7008, Hspb1, Lrrc73, Pcbd2,
Pim2, Sfn, Nagk, Dnajb14, Farp2, Moap1, Pigg, H2ac13, Heatr6, Tpi1, Arpc4, Kmt2d, Sharpin, Nid2, Rad51c, Rnaseh2a, Sos1, Kdg4, Lysmd1, Klc1, Fus, Ubb, Trmt11, Sun1, Rpl6,
H2ac21, Mpv17, Slc25a11, Mtf1, Crat, Smad7, Amh, Limk2, Gpr19, Lingo3, Rpl26, Hbp1, Ankrd37, Lrfn4, Rps11, Cep192, Dnajb4, Dok3, Hyls1, Llph, H2ac15, Dcaf17, Neurl2, Smtn, Scamp3,
Matr3, Gpx1, Sgk1, Dusp6, Ctsb, Sec61a2, Tmf1, Sppl2b, Ager, Hsp90aa1, Aarsd1, Ifitm10, Pla2g6, Cuta, Mrpl51, Pmpca, Marf1, Cyb561a3, Sbf1, Ing1, Rps14, Hnrnpab, Hnrnpa0, Bola1, Hint3,
Snapc5, Elf1, Exosc4, Msl2, Mxd1, Nudc, Ppan, Naa38, A730071L15Rik, Tmem88, Fads2, Uba1, Nckipsd, Gsk3a, Sde2, Bin3, Sf3b6, Derl2, Gm16253, Ctbp2, Mex3b, Clhc1, Scd1, Sf1, Usp4,
Ccar2, Tmem237, Herpud1, Prpf40a, Phf23, 4933427D14Rik, Pbld1, Nutf2, Etv4, Mtch1, Gmps, Pigv, Camta1, Trim39, Akirin2, Tnks2, Sap25, Adrm1, H4c1, Arhgef7, Tex264, Prr12, Ppia, Man1a2, U2af2,
Rpl10, Rabgef1, Fancf, Fbxo38, Mlec, Uhrf1, Hnrnpd, Timmdc1, Spink10, H2bc7, Trmt1, Rabep2, Mrm2, Slc44a2, Rtn4ip1, Adnp, Myg1, Rrp36, Rad23a, Tesmin, Npm1, Hnrnpm, Mbd5, Orc4, Odf2l,
Dusp10, 4930519P11Rik, Des, Txndc12, Amacr, Thada, Nmb, Tor1aip1, Clptm1l, Zbtb8os, Mtf2, Cep63, Hdhd3, Cdc42se2, Foxo4, Trpm8, Zfp710, Zc3h11a, Smu1, Mrpl12, Dhps, Rnd2, Thap3, Patz1, Tmem126a,
Alkbh7, Ebna1bp2, Sumo1, Trappc4, Gmcl1, Atf1, Fut8, Hoxc5, Adipor1, Plpp5, Dnajc19, Chchd1, Pex7, Kdm3a, Vapa, H1f3, Ptpa, Slx4ip, Pfas, Dgcr6, Rcor1, Cfap69, Ptger1, Bcl2l13, Vipas39,
Peak1, Txndc11, B3galt4, Fbxw4, Bcl2l1, Safb2, Yrdc, Pold1, Rpl9, Cyb5r1, Ddx46, Tmsb4x, Smcr8, Slc20a1, Sipa1, Kmt2a, Gtf2a2, Myc, Sfi1, Ier5, Park7, Wdfy1, Tmem235, Ppp1r8, Kiaa0100,
Htra4, Calm1, Eif2a, Mta2, Serinc5, Ormdl2, Med31, H2ac25, Kank3, Cdt1, Pdhb, Rps27, Ccdc138, Atf2, Psme3, Calu, Rps5, Trmt61a, Lrrc20, Pum2, Ppp1cb, Slc22a4, Epas1, Avil, Fdx2,
Trim59, Gpr153, Cfap298, Phykpl, Hif1a, St7l, Fndc3a, Fbxl9, Trmt10a, Aak1, 2310057M21Rik, Kctd10, Mrpl32, Psme3ip1, Atp6v1g2, Tmem219, Dipk1b, Uspl1, Pank1, Aldoa, Nolc1, Rbm25, Nras, Cul9, Svil,
Zbtb24, Abce1, Cfap57, Cdc37l1, Bnip1, Ndufs2, Larp4, Jade1, H2ac7, Pir, Ncapd2, Prorsd1, Fancl, Anapc16, Alad, Maml1, Msh4, Cdkn1b, U2af1, Tfip11, Rpf2, Clcn5, Rab35, Ciao2b, Qrich1,
Atf6b, Stxbp3, Coq3, Nudcd1, Pes1, Spag9, Ascc3, Ccdc157, Adcy7, Gcc2, Sp1, Upf3a, Rps26, Mtg2, Taf6l, Cfl1, Mapk7, Atp6v1a, Mettl8, Wdr83, Atp6v1d, Tmem138, Utp3, 2810408A11Rik, Gas2,
Zfp672, Txnl4a, Pih1d1, Mtnap1, Gramd2a, Amotl2, Zbtb22, Zbtb35, Zc3h10, Gng13, Rraga, Gm10717, Pagr1a, Tti1, Traf7, Nfkbiz, BC049762, Hook2, Elp5, Mllt11, Mtg1, Tlcd1, Calm2, Nop2, Fbxw9,
Mme, Mrm3, Rbm3, Gm10840, Chmp2b, Srsf2, Cnbp, Ehmt2, Lrrc61, Pdpk1, Rab26, Fdft1, Rock2, Ovca2, Tbk1, Ptov1, Kdm1a, Arap1, Hsd3b7, Prr11, Lamtor2, Txndc17, Rhoa, Pcdhgc3, Prrt2,
Nop16, Clcn6, Utp14a, Calm3, Stag1, Ssmem1, Arl6ip4, Zfp27, Dmpk, Ap2b1, Abhd10, Cenpc1, Pcyt2, Igfbp5, Slc25a32, Tmem14c, Mtfr2, Pabir1, Csde1, Acot7, Srebf1, Thap1, Tbrg4, Osgep, Gipc1,
Ganab, Psma2, Kank2, Mapk12, Rps2, Arl2bp, Rara, Faf1, Hspa4, Otud6b, Ccdc73, Sf3b4, Sra1, Tcea2, Erp44, Tmem132a, Ubfd1, Pdf, Tmem240, Mrm1, Gins1, Strada, Zc2hc1c, H1f2, Lnpep,
Gclm, Btbd10, Spef1, Wdhd1, Rhbdl1, Klhl17, Cldn12, Thumpd3, H2bc21, Snrpe, Agbl5, Pnrc2, Bud31, Gm21992, Pias2, Kat6b, Tmc6, Chmp2a, Gsto2, Adam19, Gatad2b, Ndufa5, Dnaja1, Zbtb1, Selenoo,
Meis1, Wwp2, Nufip2, Mars1, Zfp36l2, H1f10, Papola, Spp1, Ppm1a, Mamdc4, Ifrd2, Ylpm1, Vps51, Wdr75, Mrpl1, Arfgap2, Mindy1, Pde4dip, Git1, Tpm1, Eif4g2, Inpp5e, Bivm, Elk4, Zfp24,
Ppp1r15b, Ddx6, Polg2, Cyb5a, Ipo4, Ntan1, Eif2s3y, Mmaa, Ermard, Cpsf1, Zfp574, Csnk1a1, Scd2, Pcolce, Dnd1, Fdps, Ppp4c, Cep295, Efnb2, Vps37c, Cdkal1, Praf2, Arhgap10, Mri1, Mettl3
